Organism: Homo sapiens
Source: ChEA3 tissue library, cervix
Content: genes co-expressed with the factor in samples of this tissue

Co-expressed genes (300):
DAO, RP11-504P24.5, FABP5P12, FTLP1, RP4-796I17.5, RPL5P33, RP11-451M19.2, XXBAC-BPG637J10.3, RP11-182N22.7, RP11-70F11.2, ELAVL4, ARL6IP1P2, MTCO1P4, MTND1P5, RP11-566F5.1, RP1-281H8.3, RP11-802O23.4, RP11-77P16.1, RP11-541M12.3, AC017078.1, RPL12P43, RPL23AP95, MPO, RP11-364P2.2, DSC1,
CCL13, RP11-356M20.2, RPL23AP25, HNRNPA3P14, RPS27P15, RP11-67P15.1, NME8, RP11-344H11.5, ENPP3, RP11-640N20.8, RPL31P49, VEZF1P1, RPL7P37, TAL2, RPL23P4, ANOS2P, CTC-329H14.1, ZDHHC19, CHCHD2P6, KCNK17, RP11-115L11.1, UGT2B11, RP11-402J6.3, RP11-637O19.3, RPL23AP96,
RP13-444K19.1, AC098824.6, RPL12P35, ANKRD66, TMEM150B, SSX1, HNRNPA1P13, RP11-1070B7.1, AC133965.1, HMGB3P4, BTF3P7, RPL9P2, REC114, AL137860.1, RP11-8H2.1, EIF4EP1, RP11-2J18.1, RPL5P7, RP11-57K17.1, CTD-2381F24.1, HSPD1P6, GRIK1, RP11-571F15.2, RP11-423E7.1, APOC4,
TOP3BP1, RP3-342P20.2, RHCE, SLC25A52, CLLU1-AS1, RP11-178C3.1, RP11-178C3.6, SLC4A1APP1, RPL12P33, PRAMEF1, ABCG5, YWHAZP6, TSHR, IL12B, CLEC6A, USP51, BLZF2P, RPL23AP37, CTC-425K20.1, RPS4XP9, RP11-290O12.1, CD200R1, FLT3, TIMM8AP1, RP11-452J6.2,
COX6B1P4, SLC38A11, ERICH5, ACY3, PMCHL1, HMGB1P11, RP11-561B11.1, RP11-83J16.1, UBE2V1P2, FRG1BP, DMRT1, RP11-927P21.5, RPL21P134, CTB-133G6.1, AZU1, ATP10A, OR1AB1P, CEACAM16, RP1-309K20.6, NPM1P37, CLEC12B, RP11-366I13.3, MTCO1P40, RP11-271C24.3, ZNF763,
LRTM3, RP11-320L11.2, RP11-488C13.1, RPL12P12, RP11-161H23.10, SUCNR1, SLED1, TBX4, SLCO4C1, MARCKSL1P2, MUC15, RPL21P116, IGHVII-28-2, USP9YP3, TPSAB1, AP002381.2, GPATCH11P1, RPS7P12, RPL5P29, DSTNP2, RPL12P41, RP11-248J23.5, GPBAR1, STARD6, RP11-467L13.5,
CPA3, HMGN1P8, HLA-DRB7, RP11-15J10.8, AB019441.29, RP11-568J23.1, CYP4F30P, KCNE1, HLA-DQB2, RP11-340I6.6, RP11-356O24.1, CHST11, FKBP1B, NDUFB4P11, IGFL2, FAM89A, RP11-613M10.9, ZNF630, RPS27AP3, CD300LF, GBP5, UPF3AP2, ADPRH, CTD-3092A11.3, GAPDHP14,
RPS7P1, RP4-604A21.1, RP3-486D24.1, MTCO1P11, CLLU1, MT1H, PRDX3P1, ODAD4, TRPC6, RP11-428G5.7, RP11-346C16.4, RPL35P3, CXCL9, ERO1B, HBEGF, AC090602.2, GRIN3A, CALHM6, CTD-2014B16.2, RP11-531F16.3, DNASE1L3, CNBD2, RTN1, TPPP3, CCDC74BP1,
AL356053.1, PRPH2, UBD, SC22CB-1E7.1, RP11-85G20.1, FRG2, RP11-1217F2.1, HLA-DRB1, RP11-78H18.2, RP11-359H3.1, TASL, ZBTB49, NAP1L2, ANKRD7, RP5-994D16.12, RPL3P7, TICAM2, TLR3, BDP1P, KCNJ11, TPRKBP2, ANGPT4, ACOD1, ALDH2, ABI3,
GGTA1P, PLAAT4, SLC4A5, AC017079.4, MTMR7, AIPL1, LRRIQ3, HLA-DRB5, HNRNPA1P6, TMEM74B, RPS23P9, RPS3AP12, SPRY3, GCH1, RPL37P6, RPS18P6, RP11-155G14.5, BTNL9, RP11-157K17.5, CTD-2207O23.3, HLA-DPB1, SYNE4, IFNK, OLAH, NIM1K,
SLCO5A1, GBP1, PPIAL4E, IDO1, STAP1, RP11-159H3.1, UBA52P7, SAXO5, RP11-295P9.2, RPL21P8, DACH2, C1orf162, COLGALT2, IDO2, RP11-16E23.4, VRTN, TLR1, ZNF565, AC006461.2, ARHGAP25, ART4, MARCHF3, TTC16, RPL23AP3, FTH1P3,
MTCO1P22, TGM5, RP11-90P5.1, PTGER3, TSSC2, APOA2, GNGT2, AC009961.2, MUCL1, CTD-2287O16.1, CCNI2, IGFLR1, USP29, TMSB4Y, RP11-151F5.2, MSC, RP5-1099D15.1, MGAT4EP, HLA-DOA, ARHGAP30, AL928654.7, RPS15AP11, GPRIN3, CLEC9A, VRK2

Transcription factor: EGR4 (early growth response 4)
